# ZNF641 (zinc finger protein 641)

Organism: Homo sapiens
Source: ChIP-Atlas target genes
Method: ChIP-seq peaks within 1 kb of the transcription start site, averaged over public experiments; at most 1,000 genes are listed

Genes ranked by mean peak score (193):
TEX19 GBA1 COL6A1 POLR2J3 ZNF829 ZNF568 RSPH4A CYP4F11 ARFGEF2 SPDYE14 SPDYE10 ZNF790 PCNX2 ZNF233 NDUFS3 KBTBD4 SUPT7L SLC4A1AP STAT6 RBBP5 LRFN3 GPR137 ZCCHC24 ITGB3BP EFCAB7
SMG7 TSHZ2 DDX3X WDR74 HEXIM1 BMS1 ZNF527 NOP16 HIGD2A PAXBP1 SPACA6 PTPRU WASF2 SMG8 CASC3 ZNF773 CCDC97 SPRING1 RNFT2 TMEM259 POLG RPL26L1 TFPT PRPF31 HOXB13
SLC24A1 INTS14 ZNF529 PLK5 ECE1 TRIP4 ZBTB45 SSBP1 EBF1 ZNF345 ADAMTS10 ACTN2 IDS DPF1 NDUFS7 FAM107B ZNF260 GOSR2 STX16 SMAP2 TMEM98 ATXN7L2 TCF3 DPP9 SOX8
LMF1 H4C15 H4C14 BAG6 ZNF335 LUC7L2 FMC1-LUC7L2 FMC1 STX18 ZNF302 SLC35E2B CACYBP MED23 BCL9 REXO4 PKM LYPD5 BTN2A2 ZNF576 IRGQ PAFAH2 NDUFA2 IK SELENOH CHD4
SCN1B WDR83OS WDR83 RRP15 NME1-NME2 NME1 ZNF585B ZNF358 WBP4 ELF1 OPN4 ZNF383 DMAP1 ZNF793 ZNF71 DUS3L RPS26 BRD7 GABARAP AP3S2 GTF3C5 CDK16 TMEM222 GABPB2 MRPS31
ZNF566 NOL8 MRPL45 CENPP SFSWAP OSCAR NDUFA3 MVK B4GAT1 SMN2 SMN1 ARSA PLEKHA4 TMEM242 RABGAP1L GTF2H2C GTF2H2 CPPED1 ZMPSTE24 RPL38 RAB7B HEXA MAN2C1 PRR13 CSDE1
LTA4H TNPO3 SLC25A53 MRPS15 SEMA6D RPL37 PRRT4 NUF2 MTR IRX3 MED16 GPR85 CFAP418 ZNF850 RTEL1 RIMOC1 ZZEF1 CYB5D2 TOMM40 HAGH FAHD1 GTF2H4 GPKOW AJUBA RPS19
NR1H2 ZNF565 ZNF146 MRPL39 TSFM FOXK1 CREB5 RBM42 POLDIP3 ZNF488 PLEKHG2 ZNF546 ZYG11B CCDC174 ITFG2 EIF3F MRPL1 BRF2
